transforming growth factor beta receptor complex assembly (GO:0007181)
Homo sapiens, miEAA, GO Annotations indirect mature

microRNAs (9):
hsa-miR-200c-5p, hsa-miR-550a-3p, hsa-miR-6795-3p, hsa-miR-1914-5p, hsa-miR-21-5p, hsa-miR-4446-5p, hsa-miR-124-3p, hsa-miR-6826-3p, hsa-miR-6760-3p
